Organism: Aspergillus nidulans FGSC A4
Source: Gene Ontology annotations
Aspect: biological process
Evidence codes: IBA biological aspect of ancestor; IEA electronic annotation; IMP mutant phenotype

Genes annotated directly (5):
- ANIA_00960 (MIND complex subunit MTW1): involved in, IBA
- ANIA_06600 (Mis6 domain protein): involved in, IBA; IEA
- ANIA_09435 (uncharacterized protein): involved in, IBA
- benA: involved in, IEA | acts upstream of or within, IMP PMID:7018696
- mipA: involved in, IBA

Genes annotated directly: involved in, IEA (4):
ANIA_05815 tubC ANIA_04996 ANIA_03451

Further genes annotated to more specific terms (36):
alpA, AN1361, ANIA_00143, ANIA_00253, ANIA_00326, ANIA_00696, ANIA_02128, ANIA_02686, ANIA_03710, ANIA_04265, ANIA_04612, ANIA_04804, ANIA_04867, ANIA_04961, ANIA_05115, ANIA_05873, ANIA_05899, ANIA_06554, ANIA_07048, ANIA_07578, ANIA_08056, ANIA_08719, ANIA_10137, ANIA_11344, bimC,
bimG, cdcA, hhtA, kipB, klpA, ndc80, nuf2, plkA, smc4, stu1, tvp38

GO term: mitotic sister chromatid segregation
The cell cycle process in which replicated homologous chromosomes are organized and then physically separated and apportioned to two sets during the mitotic cell cycle. Each replicated chromosome, composed of two sister chromatids, aligns at the cell equator, paired with its homologous partner. One homolog of each morphologic type goes into each of the resulting chromosome sets.
Identifier: GO:0000070
Synonyms: mitotic chromosome segregation
Parent terms: is a sister chromatid segregation; is a mitotic cell cycle process; part of mitotic nuclear division
Child terms with annotated genes: mitotic spindle elongation (9); mitotic chromosome condensation (8); mitotic chromosome movement towards spindle pole (1); mitotic metaphase chromosome alignment (21); mitotic spindle assembly (10)
